microRNA set: NONMMUG037820
Species: Mus musculus
Database: miEAA, NPInter precursor

microRNAs (2):
mmu-mir-145a, mmu-mir-302a
